microRNA set: Pak2
Species: Mus musculus
Database: miEAA, miRTarBase mature

microRNAs (2):
- mmu-miR-297a-5p
- mmu-miR-340-5p
